Gene set: 15374961-Table2
Species: Homo sapiens
Database: Enrichr library GeneSigDB
Study: PMID:15374961
Set type: gene signatures transcribed from tables of published papers
Resource: https://pubmed.ncbi.nlm.nih.gov/22110038/

Genes (21):
- MAL2 (mal, T cell differentiation protein 2)
- HDAC4 (histone deacetylase 4)
- HEY2 (hes related family bHLH transcription factor with YRPW motif 2)
- PTTG1 (PTTG1 regulator of sister chromatid separation, securin)
- SNCA (synuclein alpha)
- CDKN3 (cyclin dependent kinase inhibitor 3)
- LOX (lysyl oxidase)
- IGFBP6 (insulin like growth factor binding protein 6)
- SYT5 (synaptotagmin 5)
- LAMB1 (laminin subunit beta 1)
- CRTAC1 (cartilage acidic protein 1)
- VSNL1 (visinin like 1)
- NTRK2 (neurotrophic receptor tyrosine kinase 2)
- EDNRB (endothelin receptor type B)
- DLL3 (delta like canonical Notch ligand 3)
- LGALS3 (galectin 3)
- PACSIN1 (protein kinase C and casein kinase substrate in neurons 1)
- SNCB (synuclein beta)
- COL6A3 (collagen type VI alpha 3 chain)
- CALCRL (calcitonin receptor like receptor)
- SYT1 (synaptotagmin 1)
